Set: Kupffer Cell Liver CL:0000091
Species: Mus musculus
Database: Enrichr library Tabula Muris
Set type: marker genes of a cell type
Resource: https://tabula-muris.ds.czbiohub.org/

Genes (67):
Adamdec1, Aif1, Axl, Basp1, C1qa, C1qc, Ccl24, Cd163, Cd207, Cd300a, Cd300e, Cd300ld, Cd52, Cd5l, Cd68, Cd86, Cfp, Clec12a, Clec4f, Clec7a, Csf1r, Csf2ra, Ctss, Cybb, Dmpk,
Fabp7, Fcer1g, Folr2, Fpr1, Fpr2, Gbp2b, Gpr65, Hck, Hk3, Hmox1, Igsf6, Itgal, Itgb2, Kcna2, Lgals3, Lilra5, Lilrb4a, Lpl, Lrrc25, Lst1, Ly86, Marco, Mpeg1, Myo9a, Myof,
Nfam1, Pilra, Pirb, Pla2g7, Pld4, Ptprc, Rassf4, Sdc3, Siglec1, Slc11a1, Slc15a3, Timd4, Tlr8, Tmem26, Treml4, Tyrobp, Vsig4
